# sdpr

Organism: Homo sapiens
Source: Harmonizome dataset GeneRIF Biological Term Annotations
Set type: biological term
Association: gene-biological term associations from literature-supported statements describing functions of genes
Measurement: association by literature curation

serum deprivation response. This gene encodes a calcium-independent phospholipid-binding protein whose expression increases in serum-starved cells. This protein is a substrate for protein kinase C (PKC) phosphorylation and recruits polymerase I and transcript release factor (PTRF) to caveolae. Removal of this protein causes caveolae loss and its over-expression results in caveolae deformation and membrane tubulation.[provided by RefSeq, Sep 2009] (NCBI Entrez Gene Database, 8436)

Genes (2):
CAVIN3, CAVIN2
